Gene list: Optic neuropathy anterior ischemic
Species: Homo sapiens
Database: Enrichr library Rare Diseases AutoRIF ARCHS4 Predictions
Set type: genes associated with a disease
Resource: https://amp.pharm.mssm.edu/geneshot/

Genes (200):
ABCD1, ACSL1, ADAM8, ANAPC2, ANXA11, AOAH, AP5B1, APOBR, ARAP1, ARHGAP27, ARHGAP4, ARHGEF11, ARHGEF2, ARRB2, BCL3, C1QC, C5AR1, CAPZB, CCR1, CD14, CD302, CD4, CD68, CEBPB, CHMP4B,
CHST11, CHST15, CLCN7, CREG1, CSF1R, CSF2RB, CTDSP1, CTSA, CTSD, CTSS, CTSZ, CYBA, CYP27A1, CYTH4, DENND4B, DNM2, DOCK2, DOK3, DPP7, EFHD2, EHBP1L1, ELF4, ELL, EMILIN2, EML3,
FBRS, FCGRT, FERMT3, FGR, FMNL1, FOSL2, FURIN, GAA, GAK, GMIP, GNAI2, GNS, GPSM3, GRINA, GRK2, GRN, HCK, HCLS1, HK3, HLA-A, HLA-E, IFI30, IFNGR2, IGF2R, IL13RA1,
IL17RA, IL6R, ISY1-RAB43, ITGAM, ITGAX, ITM2B, KCNQ1, KHNYN, KLF13, LAMP1, LAPTM5, LASP1, LGALS9, LILRB2, LILRB3, LRP10, LRRC25, LYN, MAN2B1, MAP3K11, MAP3K3, MAPKAPK2, MCL1, MGAT1, MINK1,
MOB3C, MPEG1, MVP, MYO1F, MYO9B, NADK, NAGLU, NBEAL2, NCF2, NCF4, NCKAP1L, NINJ1, NPL, NUCB1, OGFR, OSCAR, PACSIN2, PICALM, PIK3AP1, PIK3R5, PILRA, PLCB2, PLEKHM2, PLEKHO2, PLXND1,
PNPLA6, PPM1M, PPP1R12C, PPP1R18, PPP1R9B, PPP6R1, PRKCD, PSAP, RAB35, RAB5C, RAPGEF1, RARA, RELT, RHOG, RIN3, RPS6KA1, RXRA, SBNO2, SDF4, SECTM1, SH3BP1, SIGLEC9, SIRPA, SLC15A3, SLC38A10,
SLC43A2, SLC66A2, SLC6A6, SLC8B1, SMAP2, SPI1, STAT6, STK40, STX11, STXBP2, SUN2, TBC1D2B, TBXAS1, TCIRG1, TFE3, TGFB1, TGOLN2, THEMIS2, TICAM1, TLN1, TLR2, TLR4, TLR8, TMBIM1, TMEM127,
TNFRSF14, TNFRSF1A, TNFRSF1B, TNFSF13, TNIP1, TOM1, TPCN1, TPP1, TRAPPC14, TRIM25, TYK2, TYMP, TYROBP, UNC13D, UNC93B1, UPF1, USF2, VASP, VSIR, WAS, WDR1, WDR81, WDTC1, ZNF710, ZYX
